# BCL11B (BCL11 transcription factor B)

Organism: Homo sapiens
Source: ChEA3 tissue library, lymphatic
Content: genes co-expressed with the factor in samples of this tissue

Co-expressed genes (300):
PLCL1, TRBV15, TRBV12-3, SATB1, TRBV9, CAMK4, TRBV5-6, THEMIS, TRBV4-3, TRBV20-1, CD8B2, DNTT, TRBC2, TRBV6-2, TRBV12-4, GRAP2, CD3G, ELOVL4, CEP128, TRAV41, TSHR, RAG2, MAP1A, UGT3A2, TRBV4-1,
CD1A, TFDP2, ARPP21, TCF12, CHRNA3, TRBV3-2, TRBV5-5, SCAI, H2AC8, CD8B, TRBV13, CALN1, H2BC7, TRAV40, TRBV6-7, H2AC14, OPALIN, TRBV4-2, PXYLP1, TENM1, TRBV12-5, PTP4A2, PTCRA, LEF1, H2BC13,
CCR9, CD1E, H2AC16, PITPNM2, MTCO2P1, TRBV30, TRAJ11, CD1B, GPRASP3P1, GFI1, CHD1, TRBV1, H2BC9, TRAV26-2, H2BC6, TRAJ51, NEIL3, IKZF2, H4C11, EDEM1, H3C2, SH2D7, NLGN4X, TRBV6-1, GAL3ST4,
RPL7P45, H2AC20, LDLRAD4, H3C10, TRAJ40, TBC1D19, TRBV7-4, ANAPC1P1, TRBV29-1, SLAIN1, TRBV5-7, KCNA3, EI24P2, H4C1, MCHR1, H2BC17, TRAJ13, MAL, MTA3, H3C7, H2BC4, SLC7A3, H2BC12L, TRBV6-6, RAD23BP1,
TRBV6-5, GCNT4, SH3GL3, EPHB6, TRAV2, H2AC19, ARL5C, H2BC3, H2BC14, H4C4, H3C3, BHLHE23, H2BC5, TRBV19, H2AC13, OR10T2, TRBV12-2, TRBV5-4, H2BC10, TRBV7-7, ADORA2A, TRBV23-1, H3C8, H4C14, TRAJ38,
H2BC27P, TRBV5-1, AOX3P, RP11-114N19.5, PAFAH2, TRBV8-2, OR10T1P, NMNAT1P1, VWC2L, TRBV7-8, TRAJ14, RPL17P3, SMPD3, MED13L, E2F2, TNRC6C, H1-2, RAG1, H4C6, ABCF2P2, TRBV7-2, IGHV3-19, FBXL12, RP11-311H10.7, GAPDHP37,
H1-3, RNASEH2B, AC007253.1, CDK6, TRBV2, FYB1, TRAV12-3, GSE1, PGBD4P1, MSI2, GLCCI1, IKZF1, RPL35AP18, GJB6, SRY, TRAJ28, TRAV22, CEP85L, H1-5, SSTR3, TRAV18, TERT, H3C4, AC006994.1, HIPK1,
TRAJ20, CD3E, IGHVIII-44, IGHV3-37, TRAT1, CFC1, TRBV7-9, RP1-34B20.21, H1-4, DRP2, PELI2, CIB2, TRAJ7, TRBV10-3, H3C11, TRBV8-1, TCF7, PRSS59P, TRBV25-1, SH2D1A, H2AC11, IGHVIII-38-1, TRAJ49, H2AC15, MSL2,
MYB, SBK1, IGHVIII-11-1, TRAV39, MDM4, AL109927.1, TRAV10, PTAR1, OR10K2, CCR12P, ZNF280D, CCDC171, RP11-666F17.2, MOB1B, AXIN2, TRBJ1-5, H2BC26, KCNA2, RASGRP1, USP32P3, H2AC12, H2AC17, TRAJ22, AC074375.1, NUCB2,
DGKE, CTB-14A14.2, LETM1, KRT17P1, IGHV1-14, TRBV28, TRBV14, NAT14, DGKA, SOX4, PPP1R1C, CD8A, CYP2U1, CCL25, IGHVII-43-1D, TRAJ45, ACVR2B, KCNA1, RP11-723O4.6, H3C12, TTK, ADGRB2, H4C8, KLF13, UHRF1,
H2BC8, MPHOSPH9, ZNF496, ARID2, TBATA, TRAJ34, H2BC15, TRAV4, TRAJ31, CD3D, LYST, U66059.29, HSPA8P20, H2AC21, TRBV6-3, ITPR2, RP11-31H5.1, RBM33, H2BC12, C11orf16, TRAV26-1, AL034550.1, UBE2V2P2, IGHVII-33-1, FAM106A,
NSD2, H2AC6, AB019438.66, TRAV8-4, ADA, TRAV21, TRAJ33, MKI67, TRAV32, PAXIP1, CTCF, EPB41, PLXDC1, GULOP, AE000661.36, SP4, UBASH3A, ZBTB18, TRAJ6, TRAJ5, H2BC11, CEP70, SLC7A6, TRAV3, SLC46A2
